# acid-amino acid ligase activity

Organism: Candida tropicalis MYA-3404
Source: Gene Ontology annotations
Aspect: molecular function
Evidence codes: IEA electronic annotation

Catalysis of the ligation of an acid to an amino acid via a carbon-nitrogen bond, with the concomitant hydrolysis of the diphosphate bond in ATP or a similar triphosphate.

Genes annotated directly: enables, IEA (14):
- CTRG_02458 (E2 ubiquitin-conjugating protein)
- RAD6 (E2 ubiquitin-conjugating protein)
- CTRG_02759 (E2 ubiquitin-conjugating protein)
- CDC34 (SCF E2 ubiquitin-protein ligase catalytic subunit)
- CTRG_02993 (NEDD8-activating protein)
- CTRG_05270 (E2 ubiquitin-conjugating protein)
- CTRG_03100 (E2 SUMO-conjugating protein)
- UBC15 (Ubc15p)
- PEX4 (E2 ubiquitin-protein ligase peroxin 4)
- CTRG_05912 (E2 ubiquitin-conjugating protein)
- CTRG_06192 (NEDD8-conjugating protein)
- UBC8 (E2 ubiquitin-conjugating protein)
- CTRG_03549 (E2 ubiquitin-conjugating protein)
- UBC4 (E2 ubiquitin-conjugating protein)

Further genes annotated to more specific terms (7):
GCS1 ADE1 CTRG_04865 CTRG_01591 GSH2 CTRG_00209 PAN6

Identifier: GO:0016881
Synonyms: peptide synthase activity
Parent terms: is a ligase activity, forming carbon-nitrogen bonds
Child terms with annotated genes: tetrahydrofolylpolyglutamate synthase activity (2); glutamate-cysteine ligase activity (1); glutathione synthase activity (1); pantoate-beta-alanine ligase activity (1); phosphoribosylaminoimidazolesuccinocarboxamide synthase activity (1); tubulin-tyrosine ligase activity (1); dihydrofolate synthase activity (1)
